G protein-coupled serotonin receptor activity
Xenopus laevis, Gene Ontology annotations

Combining with the biogenic amine serotonin and transmitting the signal across the membrane by activating an associated G-protein. Serotonin (5-hydroxytryptamine) is a neurotransmitter and hormone found in vertebrates and invertebrates.

Identifier: GO:0004993
Synonyms: 5-HT receptor; 5-hydroxytryptamine receptor; G protein coupled serotonin receptor activity; G-protein coupled serotonin receptor activity
Parent terms: is a G protein-coupled amine receptor activity
Child terms with annotated genes: Gi/o-coupled serotonin receptor activity (4)
Aspect: molecular function
Evidence codes: IEA electronic annotation; ISS sequence or structural similarity

Genes annotated directly (2):
- htr1a.L (5-hydroxytryptamine (serotonin) receptor 1A, G protein-coupled L homeolog): enables, IEA; ISS; ISS PMID:9221903
- htr7l.S (5-hydroxytryptamine (serotonin) receptor 7, adenylate cyclase-coupled like S homeolog): enables, IEA; ISS

Genes annotated directly: enables, IEA (17):
- htr5a.L (5-hydroxytryptamine (serotonin) receptor 5A, G protein-coupled L homeolog)
- htr1f.L (5-hydroxytryptamine (serotonin) receptor 1F, G protein-coupled L homeolog)
- htr6.L (5-hydroxytryptamine (serotonin) receptor 6, G protein-coupled L homeolog)
- htr2a.S (5-hydroxytryptamine (serotonin) receptor 2A, G protein-coupled S homeolog)
- htr2c.L (5-hydroxytryptamine (serotonin) receptor 2C, G protein-coupled L homeolog)
- htr1b.L (5-hydroxytryptamine (serotonin) receptor 1B, G protein-coupled L homeolog)
- htr2c.S (5-hydroxytryptamine (serotonin) receptor 2C, G protein-coupled S homeolog)
- htr2b.L (5-hydroxytryptamine (serotonin) receptor 2B, G protein-coupled L homeolog)
- htr5a.S (5-hydroxytryptamine (serotonin) receptor 5A, G protein-coupled S homeolog)
- htr1a.S (5-hydroxytryptamine (serotonin) receptor 1A, G protein-coupled S homeolog)
- htr1b.S (5-hydroxytryptamine (serotonin) receptor 1B, G protein-coupled S homeolog)
- htr7l.L (5-hydroxytryptamine (serotonin) receptor 7, adenylate cyclase-coupled like L homeolog)
- htr1e.L (5-hydroxytryptamine (serotonin) receptor 1E, G protein-coupled L homeolog)
- htr1d.S (5-hydroxytryptamine (serotonin) receptor 1D, G protein-coupled S homeolog)
- htr2a.L (5-hydroxytryptamine (serotonin) receptor 2A, G protein-coupled L homeolog)
- htr7.L (5-hydroxytryptamine (serotonin) receptor 7, adenylate cyclase-coupled.L)
- htr1f.S (5-hydroxytryptamine (serotonin) receptor 1F, G protein-coupled S homeolog)

Further genes annotated to more specific terms (1):
- htr1e.S (5-hydroxytryptamine (serotonin) receptor 1E, G protein-coupled S homeolog)
